Phenotype: utilization of nitrogen source: absent
Species: Candida albicans SC5314
Database: Candida Genome Database phenotype annotations
Description: The ability to utilize the specified compound as a source of nitrogen.
Child terms with annotated genes: utilization of nitrogen source: absent (urea) (1); utilization of nitrogen source: absent (arginine) (1); utilization of nitrogen source: absent (proline) (1)

Genes whose perturbation gives this phenotype (3):
- GDH2 (glutamate dehydrogenase (NAD(+))): null, homozygous diploid, classical genetics, YNB + CASG medium, cannot alkalize medium by metabolizing glutamate PMID:38178569
- SAP2 (Sap2p): null, homozygous diploid, classical genetics, bovine serum albumin as sole nitrogen source; YCB/BSA medium PMID:15820985; null, homozygous diploid, classical genetics, bovine serum albumin as sole nitrogen source PMID:18957582
- STP1 (Stp1p): null, homozygous diploid, classical genetics, protein as sole nitrogen source PMID:16227594

Further genes annotated to more specific terms (1):
- DUR1,2 (bifunctional urea carboxylase/allophanate hydrolase)
